Disease: syndactyly
Species: Danio rerio
Database: Alliance of Genome Resources disease annotations
Description: A synostosis that results in the fusion of two or more digits.
Identifier: DOID:11193
Synonyms: polysyndactyly; symphalangism; symphalangy; syndactylia; syndactylias; webbing of digits
Parent terms: is a synostosis; is a Congenital Limb Deformities
Child terms with annotated genes: brachydactyly-syndactyly syndrome (1); tarsal-carpal coalition syndrome (2); popliteal pterygium syndrome (3); Timothy syndrome (7); synpolydactyly (1); sclerosteosis (2); oculodentodigital dysplasia (2); cleft lip-palate-ectodermal dysplasia syndrome (2); periventricular nodular heterotopia 7 (1); orofacial cleft 7 (2); LADD syndrome (4); Fraser syndrome (6); Cenani-Lenz syndactyly syndrome (1); congenital heart defects, hamartomas of tongue, and polysyndactyly (1); syndactyly type 8 (1); syndactyly type 1 (2); syndactyly type 3 (2); syndactyly type 4 (3); syndactyly type 5 (1); syndactyly-telecanthus-anogenital and renal malformations syndrome (1); Filippi syndrome (1); acrocephalosyndactylia (10)
Evidence codes: IEA electronic annotation

Associated genes (6):
- irf6 (interferon regulatory factor 6): implicated via orthology, IEA based on IRF6 (Hsa)
- nog1 (noggin 1): implicated via orthology, IEA based on NOG (Hsa)
- gli3 (GLI family zinc finger 3): implicated via orthology, IEA based on GLI3 (Hsa)
- smo (smoothened, frizzled class receptor): implicated via orthology, IEA based on SMO (Hsa)
- bhlha9 (basic helix-loop-helix family, member a9): implicated via orthology, IEA based on BHLHA9 (Hsa)
- nog3 (noggin 3): implicated via orthology, IEA based on NOG (Hsa)

Further genes annotated to more specific terms (44):
grip1, fgfr1a, nectin1b, rab23, frem3, cacna1fa, nedd4l, cacna1sb, fras1, frem2a, twist1b, ihha, wdpcp, fgf10a, frem2b, frem1a, fgfr3, fgfr2, lmbr1, twist1a, fgf10b, nectin1a, chuk, hoxd13a, shhb,
cacna1fb, gja1b, lrp4, cacna1da, sost, ckap2l, fgf16, ccnq, cacna1sa, cacna1db, cacna1c, gja1a, ripk4, twist3, twist2, fgfr1b, ihhb, megf8, shha
